Organism: Mus musculus
Source: MSigDB 2026.2.Mm, GO cellular component

Members (5):
- Actr3 (ARP3 actin-related protein 3)
- Asb17 (ankyrin repeat and SOCS box-containing 17)
- Atp2a2 (ATPase, Ca++ transporting, cardiac muscle, slow twitch 2)
- Espn (espin)
- Gsn (gelsolin)

Set: GOCC_APICAL_ECTOPLASMIC_SPECIALIZATION
apical ectoplasmic specialization
Exact source: GO:0061831
